DZIP1 (DAZ interacting zinc finger protein 1)
Homo sapiens, ChEA3 tissue library, endocrine glands

Content: genes co-expressed with the factor in samples of this tissue

Co-expressed genes (300):
ENTR1, MCUB, SERPINI2, SYN3, RP11-23J18.1, ENTR1P2, ENKUR, RP11-815J4.5, GXYLT1P2, XTBD1P1, RP11-232D9.2, AC073464.4, NELL1, CSNK1A1L, ORM2, UGT3A1, PIWIL3, HOXB8, FBXW4P1, HIGD1AP1, NIPA2, CCL23, CFL1P2, AC005019.2, CLXN,
EEF1GP8, ZDHHC8BP, ACTG1P11, ACTG1P2, CCT6P2, STX18, TLCD4-RWDD3, RASSF1, RBP5, RP4-635E18.9, ANPEP, AL356289.1, ZNF710, KRABD4, EVA1A, RPL8P2, HNRNPA1P17, CNOT7P1, RP11-705C15.2, TCP11L1, CTD-2086L14.1, NOSIP, AP002381.2, CLEC18A, SERTAD3,
RPL23AP43, CYP2B7P, CAPN13, PLRG1, EXOC3L2, ZCCHC17, ZIK1P1, RWDD3, ZSCAN10, CUL1, ZNF257, IMP4, NUP54, TMEM88, MRPL49, BRD7P2, GRK7, CTD-3105H18.18, RECQL4, KNG1, XTBD1, TMEM185A, PNPLA3, TUBG2, AL353662.1,
TOX3, LIAS, RPIA, PDRG1, USP4, XRCC1, RP11-313J2.1, RP11-3K16.1, ARRDC1, DCAF4L1, HNRNPA1P6, FAM13C, RP11-453N18.1, CPSF4, RP11-314N13.10, FAM180B, CCT5, NPHP1, SLC25A38, FSD1, ERAL1, GIMAP7, PDIA5, ITIH1, ZNF593,
CDC42EP1, CDKL3, LAX1, ANKRD13C, SLC25A5P1, TDRD1, PCCB, AC009245.3, CDK2AP2, GAPDHP71, CCM2, PPP5C, DIMT1, LDB1, RP5-859M6.1, FRG2C, UTP4, ZNF391, SUCLA2, METTL26, FGF22, RP11-244E17.1, ODAD1, AC013474.4, UBE2L6,
CFHR1, RPL35P5, RP11-96L14.7, ESR2, RP11-339A7.1, MTCO3P13, PRMT2IP, CMKLR2, AC004980.9, CCS, ODCP, GALNT13, AHSA1, GRM7, LMX1B, AC019050.1, KBTBD3, GSTA3, DEPDC1B, HSP90AB7P, FAM9B, RNF223, VAMP5, LRRC37A6P, ETV2,
VENTXP4, METTL6, BNIP3P37, SDHD, ARMCX1, EEF1A1P4, CH17-60O17.11, IGHVII-44-2D, SRP9P1, TACO1, ACVR2A, FAM74A4, CATSPER2P1, KLK2, NTN5, GTF2IP11, SH2D6, KCNK10, LDHC, STK32C, C2CD2L, MAML1, RP11-64K7.1, LYPLA1, TSEN54,
ISG15, IFT43, GYG2P1, NT5M, TUBB6, CAMTA2, GPATCH1, SIAH2, IL20RB, INSL6, RP11-472B18.1, MAP1LC3B2, POLR3B, C8orf44, RP11-506B6.7, EFCAB5, AGBL2, POLD3, RP11-1012A1.4, AC010468.1, ZNF563, TMOD2, RARS2, GSTCD, PLA2G2C,
APOBEC3A, MAPK12, ARL2, FNBP1P1, MKRN3, RAB3A, COPS4, MMS22L, ZFP42, ENKD1, LYSMD1, XKR5, TONSL, CTD-2014B16.2, MRPL19, GYPC, ERN2, GINS4, CCDC62, RPL12P4, ZNF681, SNW1, C4orf33, IRF5, ZNF526,
ASPA, TRPV3, DSG3, SIGLEC1, PPM1F, CXXC4, MYL10, ZCCHC4, CHML, GEMIN2, HCFC1R1, DDIT4, LA16C-431H6.6, GSTA9P, AUNIP, SPOP, CTB-167G5.6, C5, AKR7L, SLC12A3, NDUFA12, MAPDA, LRRC37A16P, SLC25A19, HLA-J,
ZNF552, RP11-307A17.2, RP11-215A21.2, TMEM223, ING3, PSMD10, SBNO2, TYRO3, FAM78A, CPNE2, FAM149B1, VTI1B, TSPAN17, NCR1, DCX, KIF6, RPAP1, KIF3C, TIMM44, UBE2L5, XXBAC-BCX105G6.12, SLX4, GSS, LASP1, CRIPTO3,
CRKL, POMK, FAHD1, DNAJC19, SIVA1, TRIM46, PAK1IP1, ALPP, NPIPA7, BMP3, MAST1, MOCS3, CARM1, AK7, ZNF418, RP11-343C2.11, GTF2E1, NAA25, ATOX1, SNX2, TUBB4AP1, MCTS1, RP11-673C5.1, BRCA1, CNOT9
